absent vibrissae
Mus musculus, Mouse Genome Informatics, Mammalian Phenotype annotations of single-gene genotypes

absence of the stiff hairs that project from the face around the nose of most mammals, and which act as touch receptors

Identifier: MP:0001284
Synonyms: absence of vibrissae; absent contour hair; absent sinus hair; absent touch hair
Parent terms: is a abnormal vibrissa morphology

Genes whose perturbation gives this phenotype (84):
- Pmpca (peptidase (mitochondrial processing) alpha): Pmpca<em1(IMPC)J>/Pmpca<+>
- Ripk4 (receptor-interacting serine-threonine kinase 4): Ripk4<tm1Pmh>/Ripk4<tm1Pmh> PMID:12194825
- Ppp1r12b (protein phosphatase 1, regulatory subunit 12B): Ppp1r12b<em1(IMPC)J>/Ppp1r12b<em1(IMPC)J>
- Ascl4 (achaete-scute family bHLH transcription factor 4): Ascl4<em1(IMPC)J>/Ascl4<em1(IMPC)J>
- C1qc (complement component 1, q subcomponent, C chain): C1qc<em1(IMPC)J>/C1qc<em1(IMPC)J>
- Triobp (TRIO and F-actin binding protein): Triobp<em1(IMPC)J>/Triobp<em1(IMPC)J>
- Lef1 (lymphoid enhancer binding factor 1): Lef1<tm1Rug>/Lef1<tm1Rug> PMID:7958926
- Gpr34 (G protein-coupled receptor 34): Gpr34<tm1.1(KOMP)Vlcg>/Gpr34<tm1.1(KOMP)Vlcg>
- Trmt10b (tRNA methyltransferase 10B): Trmt10b<em1(IMPC)J>/Trmt10b<em1(IMPC)J>
- Polr1c (polymerase (RNA) I polypeptide C): Polr1c<em1(IMPC)J>/Polr1c<+>
- Hnrnph2 (heterogeneous nuclear ribonucleoprotein H2): Hnrnph2<em1(IMPC)J>/Y
- Eef1b2 (eukaryotic translation elongation factor 1 beta 2): Eef1b2<em1(IMPC)J>/Eef1b2<em1(IMPC)J>
- ita: ita/ita
- Rel (Rel proto-oncogene, NFKB subunit): Rel<tm1b(EUCOMM)Wtsi>/Rel<tm1b(EUCOMM)Wtsi>
- ba (bare): ba/ba
- Frrs1l (ferric-chelate reductase 1 like): Frrs1l<tm1b(EUCOMM)Hmgu>/Frrs1l<tm1b(EUCOMM)Hmgu>
- Syngr2 (synaptogyrin 2): Syngr2<em1(IMPC)J>/Syngr2<em1(IMPC)J>
- Egfr (epidermal growth factor receptor): Egfr<tm1Wag>/Egfr<tm1Wag> PMID:7618085
- Clec3a (C-type lectin domain family 3, member a): Clec3a<em1(IMPC)J>/Clec3a<em1(IMPC)J>
- Riiad1 (regulatory subunit of type II PKA R-subunit (RIIa) domain containing 1): Riiad1<tm1b(KOMP)Wtsi>/Riiad1<+>
- Tuba8 (tubulin, alpha 8): Tuba8<em1(IMPC)J>/Tuba8<em1(IMPC)J>
- Rergl (RERG/RAS-like): Rergl<em1(IMPC)J>/Rergl<em1(IMPC)J>
- Trps1 (transcriptional repressor GATA binding 1): Trps1<tm1.1Shiv>/Trps1<tm1.1Shiv> PMID:12446778
- Inhba (inhibin beta-A): Inhba<tm1Zuk>/Inhba<tm1Zuk> PMID:7885473
- Utp4 (UTP4 small subunit processome component): Utp4<em1(IMPC)J>/Utp4<+>
- Atp7a (ATPase, copper transporting, alpha polypeptide): Atp7a<Mo-18H>/Atp7a<+>
- Smarcd3 (SWI/SNF related BAF chromatin remodeling complex subunit D3): Smarcd3<em1(IMPC)J>/Smarcd3<+>
- Krt17 (keratin 17): Krt17<tm1Cou>/Krt17<tm1Cou> PMID:12050118
- Tecrl (trans-2,3-enoyl-CoA reductase-like): Tecrl<em1(IMPC)J>/Tecrl<em1(IMPC)J>
- AU040320 (expressed sequence AU040320): AU040320<em1(IMPC)J>/AU040320<em1(IMPC)J>
- Ficd (FIC domain containing): Ficd<tm1b(EUCOMM)Hmgu>/Ficd<tm1b(EUCOMM)Hmgu>
- Fer1l4 (fer-1 like family member 4): Fer1l4<tm1b(EUCOMM)Hmgu>/Fer1l4<tm1b(EUCOMM)Hmgu>
- Mcub (mitochondrial calcium uniporter dominant negative beta subunit): Mcub<tm1b(KOMP)Mbp>/Mcub<tm1b(KOMP)Mbp>
- Ctsl (cathepsin L): Ctsl<fs>/Ctsl<fs>; Ctsl<tm1Cptr>/Ctsl<tm1Cptr> PMID:11023992
- Fam222a (family with sequence similarity 222, member A): Fam222a<em1(IMPC)J>/Fam222a<em1(IMPC)J>
- Irgm2 (immunity-related GTPase family M member 2): Irgm2<em1(IMPC)J>/Irgm2<em1(IMPC)J>
- Foxi3 (forkhead box I3): Foxi3<tm1.2Akg>/Foxi3<tm1.2Akg> PMID:24650709
- Pkp1 (plakophilin 1): Pkp1<tm2d(KOMP)Wtsi>/Pkp1<tm2d(KOMP)Wtsi> PMID:27033150
- Tmem150b (transmembrane protein 150B): Tmem150b<em1(IMPC)Ccpcz>/Tmem150b<em1(IMPC)Ccpcz>
- Trim39 (tripartite motif-containing 39): Trim39<tm1b(EUCOMM)Hmgu>/Trim39<tm1b(EUCOMM)Hmgu>
- Tbl1xr1 (Tbl1x/y related 1): Tbl1xr1<tm1b(EUCOMM)Hmgu>/Tbl1xr1<+>
- Klf16 (Kruppel-like transcription factor 16): Klf16<em1(IMPC)J>/Klf16<+>
- Sec63 (SEC63 homolog, protein translocation regulator): Sec63<tm1b(EUCOMM)Hmgu>/Sec63<+>
- Chuk (conserved helix-loop-helix ubiquitous kinase): Chuk<tm1Ver>/Chuk<tm1Ver> PMID:10346820
- Myl2 (myosin, light polypeptide 2, regulatory, cardiac, slow): Myl2<tm1b(EUCOMM)Hmgu>/Myl2<+>
- Dsg4 (desmoglein 4): Dsg4<lah-J>/Dsg4<lah-J> PMID:10839719; Dsg4<arm>/Dsg4<arm>
- Cib3 (calcium and integrin binding family member 3): Cib3<em1(IMPC)H>/Cib3<em1(IMPC)H>
- Barx2 (BarH-like homeobox 2): Barx2<tm1b(EUCOMM)Hmgu>/Barx2<tm1b(EUCOMM)Hmgu>
- Nap1l5 (nucleosome assembly protein 1-like 5): Nap1l5<em1(IMPC)J>/Nap1l5<em1(IMPC)J>
- Srsf5 (serine and arginine-rich splicing factor 5): Srsf5<em1(IMPC)J>/Srsf5<+>
- Ripk3 (receptor-interacting serine-threonine kinase 3): Ripk3<tm1.1(KOMP)Wtsi>/Ripk3<tm1.1(KOMP)Wtsi>
- Cd109 (CD109 antigen): Cd109<tm1.1(KOMP)Vlcg>/Cd109<tm1.1(KOMP)Vlcg>
- calre: calre/calre
- Polr2l (polymerase (RNA) II (DNA directed) polypeptide L): Polr2l<em1(IMPC)J>/Polr2l<+>
- St14 (suppression of tumorigenicity 14 (colon carcinoma)): St14<tm1Bug>/St14<tm1Bug> PMID:12032844
- Tubgcp4 (tubulin, gamma complex component 4): Tubgcp4<em1(IMPC)J>/Tubgcp4<+>
- Adamtsl4 (ADAMTS-like 4): Adamtsl4<em1(IMPC)J>/Adamtsl4<em1(IMPC)J>
- Hr (Hr, lysine demethylase and nuclear receptor corepressor): Hr<em1(IMPC)H>/Hr<em1(IMPC)H>
- Agbl1 (ATP/GTP binding protein-like 1): Agbl1<em1(IMPC)J>/Agbl1<em1(IMPC)J>
- Rab3il1 (RAB3A interacting protein (rabin3)-like 1): Rab3il1<em1(IMPC)J>/Rab3il1<em1(IMPC)J>
- Hoxc (homeobox C cluster): Hoxc<tm1Nogu>/Hoxc<tm1Nogu> PMID:10753520
- Sp6 (trans-acting transcription factor 6): Sp6<tm1.1Ibmm>/Sp6<tm1.1Ibmm> PMID:18297738
- Nup153 (nucleoporin 153): Nup153<em1(IMPC)J>/Nup153<+>
- Hoxc13 (homeobox C13): Hoxc13<tm1Mrc>/Hoxc13<tm1Mrc> PMID:9420327; Hoxc13<tm2Mrc>/Hoxc13<tm2Mrc> PMID:9420327; Hoxc13<N>/Hoxc13<N>
- Eda (ectodysplasin-A): Eda<Ta>/Y PMID:13103353
- Spink5 (serine peptidase inhibitor, Kazal type 5): Spink5<em1(IMPC)J>/Spink5<+>
- Nacc1 (nucleus accumbens associated 1, BEN and BTB (POZ) domain containing): Nacc1<em1(IMPC)Hmgu>/Nacc1<em1(IMPC)Hmgu>
- Slc52a2 (solute carrier protein 52, member 2): Slc52a2<tm1.1(KOMP)Vlcg>/Slc52a2<+>
- Pdpn (podoplanin): Pdpn<tm1b(EUCOMM)Wtsi>/Pdpn<+>
- Kctd17 (potassium channel tetramerisation domain containing 17): Kctd17<em1(IMPC)H>/Kctd17<em1(IMPC)H>
- pk (plucked): pk/pk
- Bltp2 (bridge-like lipid transfer protein family member 2): Bltp2<em1(IMPC)J>/Bltp2<+>
- Ednra (endothelin receptor type A): Ednra<tm6(Edn1)Hku>/Ednra<+> PMID:19017795
- Dgat2l6 (diacylglycerol O-acyltransferase 2-like 6): Dgat2l6<tm1b(KOMP)Wtsi>/Dgat2l6<tm1b(KOMP)Wtsi>
- Atp2b1 (ATPase, Ca++ transporting, plasma membrane 1): Atp2b1<tm1b(KOMP)Wtsi>/Atp2b1<+>
- Otogl (otogelin-like): Otogl<em1(IMPC)J>/Otogl<em1(IMPC)J>
- Ccdc184 (coiled-coil domain containing 184): Ccdc184<em1(IMPC)J>/Ccdc184<em1(IMPC)J>
- Foxn1 (forkhead box N1): Foxn1<nu>/Foxn1<nu> PMID:5980117; Foxn1<nu-2J>/Foxn1<nu-2J>
- Trp63 (transformation related protein 63): Trp63<tm1Fmc>/Trp63<tm1Fmc> PMID:10227294
- Irf6 (interferon regulatory factor 6): Irf6<tm1Mjd>/Irf6<tm1Mjd> PMID:17041603
- Dok6 (docking protein 6): Dok6<em1(IMPC)J>/Dok6<em1(IMPC)J>
- Cimap1d (CIMAP1 family member D): Cimap1d<tm1.1(KOMP)Vlcg>/Cimap1d<+>
- Vps26c (VPS26 endosomal protein sorting factor C): Vps26c<em1(IMPC)J>/Vps26c<+>
- Prss8 (serine protease 8 (prostasin)): Prss8<tm1.1Bug>/Prss8<tm1.1Bug> PMID:24706745
